spermatogenic failure 24
Xenopus laevis, Alliance of Genome Resources disease annotations

A spermatogenic failure characterized by multiple morphologic abnormalities of the flagella, malformed sperm heads, and very low sperm counts that has material basis in homozygous or compound heterozygous mutation in the CFAP69 gene on chromosome 7q21.13.

Identifier: DOID:0111929
Synonyms: CFAP69-RELATED CONDITION; SPGF24
Parent terms: is a autosomal recessive disease; is a spermatogenic failure
Evidence codes: IEA electronic annotation

Associated genes (1):
- cfap69.S (cilia and flagella associated protein 69 S homeolog): implicated via orthology, IEA based on CFAP69 (Hsa)
